Organism: Mus musculus
Source: Gene Ontology annotations
Aspect: biological process
Evidence codes: IMP mutant phenotype

Genes annotated directly (2):
- Prickle1 (prickle planar cell polarity protein 1): involved in, IMP PMID:27378169
- Ston1 (stonin 1): acts upstream of or within, IMP PMID:26437238

GO term: focal adhesion disassembly
The disaggregation of a focal adhesion into its constituent components. A focal adhesion is a complex of intracellular signaling and structural proteins that provides a structural link between the internal actin cytoskeleton and the ECM, and also functions as a locus of signal transduction activity.
Identifier: GO:0120181
Parent terms: is a cell-substrate junction disassembly
